# protein complex involved in cell-matrix adhesion

Organism: Rattus norvegicus
Source: Gene Ontology annotations
Aspect: cellular component
Evidence codes: ISO sequence orthology

Any protein complex that is capable of carrying out some part of the process of cell-matrix adhesion.

Genes annotated directly (3):
- Plau (plasminogen activator, urokinase): part of, ISO
- Plaur (plasminogen activator, urokinase receptor): part of, ISO
- Vtn (vitronectin): part of, ISO

Further genes annotated to more specific terms (8):
Col17a1, Emilin1, Emilin2, Emilin3, Mmrn1, Tnc, Tnn, Tnr

Identifier: GO:0098637
Parent terms: is a protein complex involved in cell adhesion
Child terms with annotated genes: collagen type XVII trimer (1); tenascin complex (3); EMILIN complex (3); multimerin complex (1)
